Organism: Homo sapiens
Source: miEAA, GO Annotations indirect mature

microRNAs (6):
- hsa-let-7b-5p
- hsa-let-7d-5p
- hsa-miR-191-5p
- hsa-miR-193b-3p
- hsa-miR-320a-3p
- hsa-miR-548b-3p

microRNA set: sulfur amino acid catabolic process (GO:0000098)
